Disease: Tubulointerstitial abnormality
Species: Homo sapiens
Database: DisGeNET, all sources
UMLS: C4025732
Class: Anatomical Abnormality

Score 0.1 to 0.3 (23):
CTNS, ELN, GTF2I, LIMK1, MT-CO1, MT-CO2, MT-CO3, MT-ND1, MT-ND4, MT-ND5, MT-ND6, MT-TF, MT-TH, MT-TL1, MT-TQ, MT-TS1, MT-TS2, MT-TW, RFC2, CLIP2, BAZ1B, GTF2IRD1, TBL2
